# PMC6145927-41467 2018 5729 MOESM6 ESM.xlsx-Breast Phenotype Genesets-CHARAFE BREAST CANCER LUMINAL VS BASAL UP

Organism: Homo sapiens
Source: Enrichr library Rummagene signatures
Set type: gene sets mined from supplementary tables of open-access papers
Resource: https://rummagene.com/

Labelled up (355):
ATXN7L3B NHERF1 EPN3 DNAJA4 GARNL3 CEP350 FKBP4 ARF3 THSD4 TNRC18 PRRT3 RHPN1 MYO6 LUC7L3 BCOR ZNF398 IQCE MACO1 RIIAD1 ATP6V0E2 CACNA2D2 ENTR1 ENPP1 GSE1 API5
SLC2A10 ACVR1B UBN1 MDM4 DEGS2 TMEM268 TGFB3 RHOH GATA3 MYB LRRN1 CANT1 MTERF2 INPP5J ARID2 MLPH HPN TMEM150C RABEP2 ASH1L XBP1 IRGQ RAB40C ASB8 CLSTN2
MGAT4A SLC24A3 DAAM1 MXRA8 GSPT1 LMCD1 WFS1 AFF3 CACNA1D GNA12 NECTIN2 ARHGEF26 FZD4 TLE3 NLK KCTD15 CREB3L4 IQSEC1 NPDC1 TCAF1 AGR2 TBX3 RAB17 GOLT1A TTC39A
CHN2 TSPAN15 ELOVL2 ESR1 ADGRB2 EPS8L1 TBC1D30 RIPOR3 SOX12 EIF3B FRMD4A ARFGEF3 ZSWIM8 SLC25A29 CERS2 CDC42SE1 TMEM80 ULK1 KIAA0040 DLG3 PLXNA3 HMGCS2 SOX13 ANKRD13D TSPAN13
RUSC1 SERF2 ARFIP2 RGL2 RAB11FIP3 TRAPPC9 SBK1 TNIP1 POMT1 DENND4B RALGPS1 SLC26A11 SHTN1 PREX1 LONRF2 SHANK2 SLC7A8 RHBDF1 CSRNP2 TAPT1 PTPRF REEP5 KLHDC9 TGIF2 SLC38A1
ABCG1 LFNG MCCC2 ONECUT2 KDM4B F7 CSNK1D SPATA2L HNRNPA2B1 SNX27 ANXA6 ERGIC1 PATZ1 SPDEF RALGAPA1 ETNK2 MYO5B CCND1 STARD10 MAPK9 DDAH2 IVD GPD1L ZBTB42 PPP2R2C
CXXC5 KIAA0232 ZFTRAF1 KIFC2 ZNF24 GGA3 TESK1 TRPS1 KAT6B KLHL22 ATP8B1 ARRB1 CA12 FBRSL1 SLC16A6 GALNT6 NUDT4 GPR160 CERS6 DEPTOR TENT5C PRLR MTCL2 CYBC1 GART
DIP2C SH3GLB2 SLC1A4 CAMSAP3 TJP3 DNAJC1 NDUFS8 PCP4 PLCXD1 TTC9 CTNND2 STRADA TOB1 ABCA3 USP42 SECISBP2 DHRS13 RAB3D RSAD1 VPS72 FAM110B PCK2 EFR3B PRRT2 INTS15
RDH13 SEC16A TTC3 CCDC117 TRIM3 MGRN1 ZNF704 FUS GPRC5C LNX1 MB21D2 TMBIM6 SCYL3 CREB3L1 SLC37A1 USP7 GRAMD4 FGFR4 NUCB2 SMARCC2 ISG20 INHBB ZNF12 CIRBP SFMBT2
ESRP2 POGZ DUSP8 ICA1 ABHD12 INTS3 RUBCN MYCN KDM7A CACNB3 CHTOP KLF2 SLC4A8 NME3 KLRG2 SLC44A4 SFI1 VIPR1 KATNIP SRRM2 CACYBP CRNKL1 TFF3 ZFYVE16 LARP4B
ATP6AP1 PI4KA KRT19 PLA2G12A TADA2B SYNGR2 TC2N MAGED2 PGR TFF1 TBL1X POLE BLNK TOMM70 MIF4GD HECTD4 CRACD CAPN9 DNALI1 PRRC2C SYCP2 KIF12 SLC38A10 ZNF467 ZMIZ1
SIDT1 CYB561 SLC25A44 STRBP CADM1 PYCR1 FRS2 AR LARGE1 DACH1 HEXD DDX42 ERBB3 SYNE4 USP3 ANXA9 THUMPD1 LCOR CACNG4 HID1 BCAS1 TRIL HPX RSPH1 RND1
CFD TBC1D16 ADCY6 ZNF703 HIP1R SPTLC2 GGA1 EVL BAZ2A DOP1B ATP2C2 RNF103 FOXA1 ZNF444 MAPT ASTN2 LLGL2 SIDT2 AVL9 TMEM184A LZTR1 SNED1 PLEKHH1 DENND1A NKAIN1
UAP1L1 BPTF CACFD1 CTXN1 SLC35A1 VPS37C EMP2 RHOB PRR14 PCBP2 GTF3C1 PGGT1B HMG20B FAM234B TBL1Y LRP3 ELAPOR1 NACA P4HTM ABHD11 MEGF9 PBX1 HK2 SCUBE2 RBAK
PPP1R16A TMEM229B CISH GAMT ZNF296

Study: PMC6145927
